Gene set: respiratory system disease
Species: Homo sapiens
Database: Harmonizome dataset GWASdb SNP-Disease Associations
Description: A disease of anatomical entity that located_in the respiratory system which extends from the nasal sinuses to the diaphragm. (Human Disease Ontology, DOID_1579)
Link: http://jjwanglab.org/gwasdb/gwasdb2/gwasdb2/go_trait/DOID:1579
Set type: disease
Association: gene-disease associations by manual GWAS curation
Measurement: genetic association by data aggregation from genome-wide association and other genetic association studies

Genes (2210):
IL33R, IL23R, HLA-DQA1, RPL22L1, GSTCD, LPP, AGER, LNPEP, IPO8, THSD4, GPX2, IL18RAP, NOTCH4, FAM13A, PROC, IL18R1, SLC9A4, INTS12, HTR4, GPATCH4, ATG16L1, TNPO3, MFAP2, SMC1B, SMG7,
SNAPC4, RARB, BLTP1, LRMDA, TERT, SCGB1A1, TSBP1, ARHGEF38, KCTD10, MUC5B, MED4, CDC123, GOLGB1, DNER, TNS1, GNB1L, ENTPD3, NOD2, ADGRG6, CSMD1, ZPBP2, GSDMB, CARINH, PTCH1, IKZF3,
SLC9A2, ADAM19, CFDP1, CCDC38, PBX2, CRP, ATXN2, GEN1, NDUFA13, PEX6, ZSCAN31, SLF2, IL1R1, FAM20A, DSP, PPT2, TOLLIP, WWOX, CTNND2, SH2B3, RBFOX1, RBM39, ABI3BP, CDKAL1, MRPS17,
GPR65, CRHR1, ASTN2, IL36R, MAPK10, ITGA1, TGM5, ADARB2, CTNNA3, AKAP13, ODF2L, KIAA1328, ARMC2, EEF1D, JAKMIP3, RORA, LRP1, NMRAL1, ATP2C2, PCDH15, SNRPN, NKX2-3, LOC153910, ETS1, NDUFV3,
MECOM, CDK2, VPS53, DEUP1, PTPRD, MMP15, GPR161, ZBTB20, TUSC3, INTS9, TAGAP, CDYL, CNTLN, PLA2G4C, TMEM128, ASB1, PYGM, ERCC3, RAB23, DAAM2, MSH5, BTNL2, CHRNA3, BBS2, NID2,
CDH23, PRKCE, CERS5, GATAD2A, SORCS2, RAB5B, IVD, CASC15, MICB, CREB5, SPRED2, SHISA9, TMEM156, HLA-C, ORMDL3, MAPT, CMAHP, CHI3L1, KYAT3, CLRN2, HSD17B12, NTM, MBNL1, IL6R, LRRC4C,
FOXN3, GNG4, FKBP14, MOG, PPP1R14C, PADI3, ARHGEF17, RABEP1, C1orf115, CARD8, CRB1, LACC1, ATP11A, GALNT16, CDH13, PUS10, FOXP1, CHL1, BNC2, ZKSCAN1, SVEP1, SLC30A8, PDE1C, LY6G6D, BRCA1,
GSDMA, RAB5C, RAB38, LRRC34, KCNIP4, CEP43, TAF7, MST1, SMAD3, ARHGAP31, ATXN7L1, UACA, SGCZ, CHD7, TMEM254, DPP9, SLC24A3, USP13, UROS, PREP, PDE11A, FBXO38, LOC284294, ARHGEF19, MCTP1,
RNF150, PLXNA4, SOX5, SLC39A12, COL1A2, CTSH, LRRTM4, STAT3, DCTN5, PITPNC1, ADARB1, IL33, PGBD1, CACNA1I, NUBP2, FKBP5, TTC21A, POC1B, PTPN1, PRKCH, HPSE2, AKAP6, RNF32, ANGPT1, TRIM71,
LOC100506354, PIGF, OXR1, ENTPD1, SPRYD4, PACSIN2, SLC6A17, RHBDD1, ANK1, SNTG1, ONECUT1, DDX39B, PDE9A, NTNG1, LRRC9, DDR1, UBA6, DCDC2, KANK1, ASXL3, AGL, GNGT1, MAGI2, NAV2, DCLK1,
P2RX7, TRIM27, ABCC1, SEZ6L, DOCK4, GTF2H4, TMEM129, ZNF207, HERC5, ADGRB3, PDZRN4, GAK, SYT10, TNXB, MYO7B, GSTO2, HYKK, ANXA11, ARHGEF15, BAALC, RSU1, SUOX, SNRPF, BICD1, SMG1,
SEC16A, GRIK2, DCBLD2, STARD3, KIAA0825, TMEM132B, ATG10, IKZF4, HLA-DPA1, IRF2, TSHZ3, LOC643542, MYT1L, GNA14, MSH3, PTPN2, TNFSF15, WNT3, HCN1, CHRNA2, DPP10, GALNT14, NRDE2, CLOCK, SRGAP3,
ATP8B1, KIF24, TTC7B, BACH2, PML, FBXO25, GABBR2, MIR99AHG, ROBO2, WNK2, MAD1L1, DNAH5, SYN3, CNGB1, CAMTA1, PAX3, IGFLR1, COL16A1, ACOXL, OFCC1, SORCS1, GFM1, NRG3, ANKRD22, AGBL1,
MACROD2, PXYLP1, PADI2, MTMR3, ZNF503-AS1, EFCAB6, HNMT, SMG6, SLC24A2, CALN1, ATXN2L, HYDIN, VRK3, ITPR1, LIPF, MYO1D, FSTL5, ZMIZ1, FREM2, TTC41P, GABRB3, CPS1, ABCC3, STAMBPL1, DLG2,
NDUFS4, ITLN1, SYNPR, CNTN5, ERC2, CAMKK1, IL1RN, STYK1, GLI3, APBB1IP, RPS6KA2, GSG1L, KDM4C, MTHFD1L, SLC12A8, UTRN, TAMM41, RANGAP1, RIMS1, YLPM1, TMOD1, SGCD, MEGF11, LSM4, MYNN,
ADGB, ACAP1, NRG1, ACTRT3, ICOSLG, UQCRB, PDZD2, ZNF322, RAD50, REEP1, CYFIP2, FRMD4A, TAPBPL, LOC285819, RCHY1, IL36B, ABCC8, TLN2, MMEL1, RAB4B, HNF1A, CLEC19A, MGC27382, MANBA, FLJ33534,
MYO10, FOCAD, NR2C1, NIPAL4, PARVA, QRSL1, PDE1A, FHIT, ST3GAL3, PYHIN1, GSTM3, USF1, RYR2, LOC644145, IL16, NANP, HK1, ARMC1, GLIS3, GRK5, MEIS2, PSMD3, SFTPD, PAK6, NKAIN2,
C6orf58, LRP2, MCM5, PARVB, ADCY9, NPAS3, CLIP3, PTPRR, PSORS1C1, ICOS, PPFIA2, OTUD3, NEGR1, TTC3, LY86-AS1, BTN2A1, MYO18B, ANO2, F13A1, VWF, SERINC5, CPNE5, DLGAP1, SLC66A3, TRPC7,
DHX58, PRKCI, EEF1G, PHACTR2, CIMIP5, PLEK, LPIN2, TSC1, UTP20, SYNE2, PGAP3, CBFA2T3, FMNL2, ZNF559, PLCXD2, ZFYVE19, AGGF1, ADRB2, CA10, ERBB4, TRPC3, MTNR1B, FIG4, ANTXR1, IL2RB,
LOC100507377, PLXDC2, WDR36, ALDH7A1, UNC13C, IQCB1, FER, CPEB4, YIPF7, GTF2H1, ACLY, NCAPD2, LMX1A, DISP2, SLC6A19, SPRYD7, MTUS2, SORBS2, LIN52, UQCC5, SLC39A10, MED24, LINC00486, NMT1, NID1,
DAB1, SPTLC2, CADPS, PPFIBP2, RAB31, IREB2, STN1, LOC100506403, AUTS2, PRPF6, LRP1B, GABRB1, KALRN, TAX1BP1, HS3ST4, ATPAF1, MSI2, MARCHF1, LAMA1, ESR1, SUSD4, PDE4D, CNTN4, ADCY2, SLC45A2,
KHNYN, N4BP2, TYW1, VASP, PTPRT, FBXW8, CCHCR1, ABCA1, PRH1-PRR4, NDUFAF2, LOC400794, EMC8, APBB2, UBE2QL1, HS3ST2, HECW1, SLC2A12, FTO, SLC25A16, POLR1A, PTPRZ1, SPG7, TSEN2, ABHD12, TMTC1,
CNPY4, DOCK9, LPCAT1, RNF43, CEP89, PKHD1L1, MTHFD1, PNPLA3, CPVL, SPTBN1, GAB1, SPPL2C, SESN1, SEC31A, RUNX2, ANXA6, PSAP, HLA-DMB, ASIC2, KLHL23, P4HA3, CPT1A, TBC1D1, PRKD1, IL13,
MCM3AP, SUFU, KANSL1, C21orf91-OT1, STYXL1, GSR, RNASET2, TMEM220, ERBB2, MB21D2, PPP3R1, GRIA4, ROBO1, FLCN, PM20D2, HSPBAP1, WDR35, EEF1AKMT3, CENATAC, CHRNA5, DENND1B, SLC22A5, DEPTOR, CENPQ, RPA2,
ZNF117, PPP1R12B, AKNAD1, EPHA5, NLRC5, NSF, ARHGAP26, CCDC149, DNAAF9, TTI2, SLC4A4, TCAP, ADTRP, RIPOR2, PDE7B, SLC7A7, KLHL5, SBF1, GABARAPL2, TESK2, NEDD4L, ABHD10, NWD2, NUMB, TNFRSF13B,
EIF2AK1, ZNF148, PLCE1, PRKAA2, SEMA3F, SH2D3A, MAP3K1, PRKG1, FOXO3, ANXA5, HLA-DPB1, SRP9, ANG, LRRC3C, CGGBP1, ALDH9A1, KIAA1217, FER1L4, RHOQ, TRERF1, ALDH1L2, ATRNL1, MYBPC1, TRA2A, CDKL1,
FAM227B, SPATA13, PSD3, PRSS3, LRP2BP, LOC284837, SURF4, BOC, ABCC4, TYMS, C4orf33, SEMA5A, TAP2, MTX3, SOCS5, ENTPD6, C3orf49, CLEC16A, CRIM1, IL2, KCNQ5, TUBGCP6, MCM7, FGF7, ZBTB25,
KLB, MRPL14, PNMT, SAR1A, KCNG4, NDUFAB1, ATG2B, PCNX2, EXOSC7, GIPC2, TEP1, SNX29, SGSM1, EEIG2, UEVLD, UBASH3A, HIVEP3, ATP11AUN, EPS15, AGFG1, MTERF3, ATG3, NOS2, TSPAN10, NR1I2,
SLFN5, PLA1A, FBLN5, C1QTNF3-AMACR, COL21A1, LEPR, CDH17, WDR33, OSTF1, LOC100287329, CERKL, STARD13, NMNAT1, ALK, GJA1, FOXK1, MRPL52, FCRLB, SLC22A23, CDHR3, WDR41, FGD6, ERBB3, SYNE1, SMARCB1,
SOCS6, LOC100507616, KCNQ1, FAS, GNA12, ADRA1B, CD69, NUP210, LRRC23, CAPN2, LHFPL6, PIGN, ACO1, IGSF11, MED12L, DNAJC1, ZNF665, MKLN1, ZNF333, IGHMBP2, NFATC1, PGM2, KDELR3, CCSER1, ACE,
HSF2BP, DOCK7, PTGS2, CEP72, DCPS, AHI1-DT, SPATS2L, HMGXB3, TMF1, RNF14, IGSF3, ABL2, CD53, TSLP, EYA1, MYO16, SLC12A1, CRACR2A, SRP72, TSGA10, ZNF607, UFSP2, LOC100133286, NMT2, OSBPL3,
EAF2, MAST3, WDR27, NFIA, BCL2L12, TMEM72-AS1, TBCK, CTIF, ETV6, G2E3, ANKS3, ZNF385D, GRM5, VMP1, TMEM61, EPB41L2, SLC5A7, TSHR, ZNF804B, PRKCQ, GNA13, MAP3K5, CTSS, TMEM181, WDR25,
PLAAT5, RIMS2, SNTG2, SYNPO2, SEMA7A, KAZN, MAVS, TLN1, MCPH1, ZNF71, PTPRU, GNRHR, TBC1D10A, WWTR1, TMC3, EPS8L2, GNPTAB, RAB2A, BRIP1, SAMD4A, OCA2, MAP3K13, UNC79, COL22A1, XPR1,
SEPTIN9, MICAL3, S100B, PTPRN2, CPSF2, AKAP12, ZMYND8, TSNARE1, HLA-DQB1, CD82, APTX, GPR137B, CNDP2, SGPP2, DCAF4, ATF6, CHTOP, SEC61A2, ARMS2, AHRR, MAML2, GSDMC, OR52L1, SLC3A1, RETSAT,
DOCK2, RFC4, ULK4, PLPP3, TC2N, BRWD1, CRCP, KIF18B, ARHGAP8, PLPPR4, MEP1A, RASAL1, ADGRF5, RAD51, CIT, RBM6, LOC645177, BLK, ITGB5, PEAK1, ZNF772, LINC00466, TBCA, UBAP2L, YTHDC1,
MYH2, TMEFF2, ABR, COBLL1, SHISA6, AGA, ITGA2, AOAH, RCAN1, XAB2, TTC7A, VAV3, MICAL2, TMEM267, MEI1, DNAH12, TCP11L1, IPCEF1, ST8SIA2, ASB3, LOC100507662, SPAG16, ALDH3A2, RAPGEF2, TAF1B,
KCNH1, TNIP1, ANKIB1, RAB39A, LTBP1, FOXRED1, PLAUR, MEAK7, TTLL5, CPT1C, PPA1, ZNF501, ZNF10, PPCDC, NRXN3, MLF1, ATF7IP, TMEM131L, EHD4, SLC22A2, XYLT1, SLC25A29, KNSTRN, EPB41L4A, SULF1,
YES1, DROSHA, PRRC2C, TTLL9, FRAS1, BCAR3, FBXO11, EFCAB14, STOX2, PCNX1, RALB, IMMP2L, NMU, CHST14, VIRMA, PLCB4, NCOA7, LOC283299, RARRES1, SMARCA4, BARX2, TENM1, KIAA0930, TMTC4, NOP14,
MIA2, SLC12A9, EGFLAM, ANGPT2, MTCL1, GRIN2A, HDAC9, SNF8, LUC7L3, TRAF5, DAG1, LXN, FSTL4, C6orf52, RPA1, FYB2, RNF5, UST, MUTYH, LMO3, KDM4D, AOX2P, HLA-DRA, DDX18, HS1BP3,
ZNF132, ELL, PPM1A, FILIP1, CEP68, EGFR, SLC17A5, SCHIP1, CPNE9, TMEM71, CCT5, ZNF585B, SCNN1B, PAK5, PIK3IP1, TMEM132D, ZNF471, GPR156, DOP1B, MYLK, RIN3, FER1L6, MEAF6, TGFB1, DOCK10,
EEPD1, CD3E, CPNE4, TCF12, PLAGL1, ATF2, LRFN2, ABI1, MYH4, CACNA2D1, TTC27, MAPT-AS1, HTR1F, TNKS, ZNF146, SP140L, IGF1R, DYNC2H1, SLC2A13, PPP1R16B, LNPK, UNC5C, TAF3, TLE1, SHANK2,
SPINT2, DGKB, USP47, USP48, FSIP1, PDE4B, GNE, ARSB, CELSR1, B4GALT1, CAMTA2, ANXA4, POLR1E, NEXMIF, HIBCH, FRK, IRAK2, LRRC43, LRRC3B, CIITA, NLRP2, LMBR1, CHID1, VLDLR, CSMD2,
ZNF423, ADORA1, STK32A, PRKN, RACK1, OBP2A, MBOAT1, C12orf60, LOC100506023, COL5A3, CASC2, CACNB2, ELMO1, C19orf12, POLG, ABCB10, POLI, ACP6, ZP3, IL17RB, AKAIN1, CPM, TRPM3, ABCB7, LINC01194,
SDC2, ABCA11P, RAC1, IL17RA, SYT6, USH2A, NR1D1, ALDH3B2, RIOK1, PTGR1, SUGCT, ABLIM1, SIAH3, ZBTB16, CYYR1, RPTOR, DNHD1, DNAAF10, DHRS1, ABLIM2, SGMS1, STAT1, OR2C1, FAM194C, HPN,
NDUFB7, CIBAR1-DT, VARS2, CD55, ENPP5, GSAP, RAB3C, KSR2, PINX1, NME4, FANCA, MPP4, DNMT3B, GRHL2, OPCML, SMARCA5, PDS5A, PNOC, SEC16B, GCK, SWI5, VSTM2L, NIBAN1, TMCO4, BEND5,
C8A, PRR5L, P2RY2, EFCAB11, SCNN1A, SLC8A1, MTMR6, FAH, MCOLN2, GALNTL6, CCDC25, AARS2, TREML2, FAM221A, PPP2CA, GLB1L3, C2CD2, TASOR, GYS1, BEST1, CRX, SLCO1C1, GARRE1, MTUS1, SSC4D,
TCP11L2, SPATC1, ITGB3, SUN1, BMERB1, SV2B, MYO5B, ATP9A, GRM1, LOC100506985, GP5, KCNA2, AK8, MAGEB10, TBX15, SFXN4, L3MBTL3, SIRAL2, PAG1, APLP2, TSHZ2, ZNF668, NPC1L1, CHST8, TMBIM4,
DIAPH3, CGN, CHD9, GSTA4, LOC441204, DPY19L1P1, HMOX2, GABRG3, NELL1, AOX1, SEPHS1, MAP3K3, GALNT18, C1orf21, LBH, RAB10, CACUL1, CCSER2, MSRA, SLC6A18, HBEGF, TBC1D15, FAT4, KCND2, SGPL1,
LAMC1, CDH11, CHEK2, FLNB, CATSPERD, ROPN1, DYNC1I1, ACTN4, RBM26, POLR1D, SLC2A14, FHIP2A, KCNB1, ZFYVE1, NECAB2, MPPED2, SCEL, PKP1, RAB27A, TBC1D32, TMCC1, OSMR, FCRL1, STMN2, C6,
SYNM, ERICH1, SLC25A21, CARM1, RNF181, AKAP19, PCDHA9, THBS4, OR52B6, CD28, DRC5, EYA2, NGFR, AKR1C8, YPEL2, TIMCC, ESRRG, NLRP5, CFAP54, DAPP1, BAZ1A, TGM4, RASSF2, OR51B5, REPS1,
ANK2, DUSP29, STK39, C19orf38, PHLPP1, C22orf31, NTRK3, NEBL, CCDC140, CHRNG, ACACA, ATP10A, LOC285768, PPP2R3A, BRINP3, PPARGC1B, PCDHGC4, OTOGL, ZEB1, CRPPA, AKR1C3, GREM2, SLC12A6, HACL2, TG,
DBH, TMEM161B, CAPN13, COL27A1, HLA-F-AS1, ZDHHC21, GPLD1, STON2, SLCO1B1, IRF4, CDH2, BAHD1, SLC6A5, HERC2, STAT4, GPRIN3, PLGRKT, TMEM62, CTNNA2, CSMD3, DMRT3, HERC1, CDH10, PDSS1, INSC,
PIP5K1B, GRAMD4, ST3GAL6, TMEM237, GPR180, DRD2, PALM2AKAP2, RBBP5, TINAG, NRIP1, CHRM2, RCC2, UBR3, CCBE1, ABL1, SLC9A9, CDH18, JPH3, RNF220, SLIT2, CHD4, MGAT4C, AGAP1, PIGH, MTERF4,
RBM18, PPP1R7, ETFRF1, KCNB2, KAT2B, SLC39A11, ANLN, ABCB11, COL13A1, FNDC8, RBM26-AS1, FAM149A, BICC1, KCNQ4, TRAF3IP3, KCTD16, KLHL1, ZNF84, PAX8, JAZF1, FAT1, GRIN2B, YAF2, MAP3K9, RMP64,
ZNF215, PDE10A, MDC1, FBN3, RGS20, NDUFS8, CRYBG1, FAM91A1, MAP3K7CL, TBC1D22A, SPOCK1, EDIL3, CACNA1E, CUL4B, CHSY3, TANGO2, B4GALNT3, DNAH8, GNB1, TBCD, METTL15, SEMA6D, PGBD5, EIF3D, TXNRD2,
BCR, LRRC28, THRB, UBE2D3, NCAM2, HPF1, TACR3, USP3, PHYH, GYS2, SGK1, CEP350, RPRD2, SQSTM1, NIN, ATF5, E2F3, OR2L13, YWHAG, GLYATL3, NQO2, BIK, SUCLG2, SIPA1L2, PBX1,
RABGAP1L, SMPD3, SLC35D4, RBM25, MS4A6E, SLC12A2, PLB1, DNAJA2, COL6A3, EYS, CLSTN2, LSAMP, TNFSF11, TUT7, CDA, PRELID3A, DAGLB, SPINK8, ZNF3, LOC100506664, FGF19, FLJ16171, SBNO2, DSE, STXBP6,
ANKAR, WWC1, OLFM1, WDFY2, ABAT, TIAM1, USP31, CACNA1C, CHODL, SAMD12, RELL1, NFKBIZ, CLIP1, LOC728755, ITGA9, MYO1B, MTMR7, SPTBN4, CMBL, CASQ2, TENM4, WRNIP1, C2, KIF13B, ZNF160,
SCARB1, SCAMP1, CNTNAP2, TP63, UBLCP1, MRPL36, SDCBP2, KCNMA1, EXT1, DGKG, NALCN, CCDC85A, TDRKH, KIF6, CEP44, KYNU, TBC1D7, TRIM34, MYO5A, RNF212, PTPRO, TMEFF1, BIRC5, RCBTB1, CLMP,
SDK1, C20orf181, MEIOB, SLC25A18, MOCOS, RGS6, NUDT21, ACSS3, CAND2, ARID1B, LINGO2, FKBP1B, SIRPG, NTSR1, SLC35F3, CD101, POLE2, SLA, GNL2, COL6A5, MYLK-AS1, PTPN4, PI16, PTGIS, ARHGAP20,
ZNF155, SHANK3, PSMA2, SPTA1, CNST, BMPR1B, RMDN3, DUSP14, C1orf162, NDUFS2, DSCAM, TMEM65, RSPRY1, FGF14, USP49, GPC6, DNAAF2, IDH2, KIRREL3, DCC, L3HYPDH, MTSS1, CREB3L2, TCF4, NIPAL2,
STARD9, PKP2, RBM47, INKA2, BFSP2, GUCY2C, CNTNAP4, DMD, ADAMTS17, INTS4, PIGG, DIPK2B, CFAP61, LIMK2, KCTD8, IL17RD, STX18, CLMN, P2RX3, RORB, MGAT5, IQSEC3, GNAO1, SHROOM4, DAAM1,
TRIM54, FBXO8, TM4SF4, HCN4, FUT8, ZNF304, BCL2, ELAPOR2, RBFOX3, DNM1, RESF1, FAM135B, FBXO45, CAP2, CFAP46, TNFSF4, MARCHF2, SLC22A4, FHIP2B, PTCHD4, TRPM7, SYTL5, TTC28-AS1, CORIN, FBXL4,
PCSK2, PINK1, ATP6V1G3, ZNF671, TENM2, PER1, ANKRD24, NEK9, EIF4G3, LOC100630923, C2CD5, GRID1, CCPG1, SPTLC3, ZNF592, AMACR, KCNJ6, DCAF11, LARGE1, TRAPPC11, RBMS2, MACROH2A1, SCFD2, LOXHD1, FARS2,
ART3, CEP128, BID, LIG3, SNHG28, MEF2C, CASP9, SGSM2, DOK6, CACNA1A, CHCHD6, FAM81A, TSPOAP1, AKAP3, TRPC5, KIF17, LOC400682, ATP10B, NUTM1, CAPN10, KMO, IGSF21, ERO1B, HHAT, VAMP8,
TXNDC8, SH3TC1, FRYL, SFXN1, MSX2, MYH11, DEXI, SLCO1A2, PRMT8, UBE3C, DPH6, LYRM7, TMTC2, ERCC5, LOC285692, RASGEF1A, SOBP, FAM187B, ANO4, EMP2, TRIP11, ATAT1, ARHGAP24, RTN4RL1, TTC39B,
ZG16B, ELAPOR1, HERC3, RGL1, PLEC, KCNG3, IRS1, WASL, ERO1A, ASRGL1, AXIN1, LINC01551, DGKE, CASS4, TARBP1, DGKH, CARMIL1, RIMBP2, KCNMB4, XKR4, DGKD, SNPH, TMEM63C, FAM184A, RNF103-CHMP3,
ELF4, ARHGEF10, TTC23, PHGR1, NOP9, DET1, ANKS1B, DSCR8, CSF3R, ANKH, SARS2, PUS7L, MAEA, NXPH2, DLC1, LPAR1, DCUN1D5, MAN1A1, NDC80, EDARADD, STX7, ME2, LOC100132735, SLC4A11, DPYSL3,
ACTR8, FLYWCH1, TMEM232, ADCY10, PKIB, IFT43, ZFAND6, NDST4, LOC349160, TASOR2, NCKAP5, LRBA, GPA33, TACC2, NXPH1, ADGRL3, PLEKHG4B, FAM120A2P, CCND3, KDM4B, LOC100132891, DOCK8, DEAF1, LOC100506474, SRD5A2,
PPP3CA, SCN5A, MAIP1, DYNLT3, SRC, PKNOX2, BDKRB2, GULP1, PGCKA1, LOC388210, ITSN1, SMYD3, MINDY1, PRRC2B, UGT1A10, SYT1, GDI2, ADAM22, DNAAF4, PVT1, KIAA1549L, LEF1, NXN, CDK14, PAXIP1,
LINC02901, TMPRSS15, PAX7, TMEM178A, DAPK1, SYAP1, C12orf42, MGME1, CPNE3, HIVEP2, LOC440292, LRRK2, VPS26C, ST3GAL1, CTDSPL, FGD4, LOC100507353, PDPR, ILKAP, CYP39A1, SESTD1, LRRC47, MSRB3, DPYS, BATF3,
DNAI2, LINC03147, SUMF1, LOC100287651, UBR7, MCMBP, SMC5, CLRN1-AS1, ENTREP2, ATPSCKMT, ZMAT4, LSM14A, GCKR, TFF3, MPP7, SCLT1, MAS1, ALDH3B1, GLDC, NFATC2, CLNK, KCNQ3, PBLD, CDH12, PRKD3,
BACE2, MEP1B, FBXO16, CLASP1, ELAVL2, CD44, ADGRA1, PASD1, OSER1, CCDC174, CDHR4, KNDC1, PRRC2A, PPP1R10, DPY19L1, XRCC4, TAFA4, XPO7, SDK2, ZNF106, AK5, LOC100507205, KCNH8, APRT, CDK18,
STYXL2, IL10, MYO1F, UBE2N, BCAS4, RNF144A, THSD7A, ARHGAP42, MCTP2, HECW2, GRM7, PAX9, FLVCR1, SLC8A3, PECAM1, PPFIA1, ASIC3, VWA8, DCUN1D1, FBXL7, VTI1A, SLIT3, SP140, FGF2, STRBP,
MIR100HG, RPN2, MIB1, VAPB, HMCN1, ABCC10, WHR1, HIGD1C, SLC16A2, RRM1, BFSP1, PELP1, PTDSS1, PRKCB, MDGA2, RAD51B, FAM47E, PLEKHM3, KLF5, CERS3, ENAH, RSPO2, DNAH17, CPLX4, MFHAS1,
MEMO1, KCNG2, POU6F2, GGNBP2, NOX4, SLC2A1, ABCA13, ABCC13, MYO3B, HAVCR2, NELL2, ITIH2, MTURN, SPC24, GLIS1, PARL, MAMDC2, LOC100506393, OSBPL6, ARHGEF3, TOR1AIP1, ADD1, RAMP1, IMPA1, LOC284395,
HMGCLL1, TJP2, ZNF536, IFT57, CFL1P1, BTBD16, CDC16, WNT16, UVSSA, OSBP2, CFAP95, CACNG3, IQGAP1, NOM1, SDC4, DTNB, NBEA, NCOA4, KLHDC1, GATB, TMEM140, RAB14, DACT1, NTRK2, DMP1,
TARS2, DYRK1A, PLEKHA7, PYY, GAS2, CACNG2, ZFP30, ESRRB, DACH1, PEX16, PRR16, ZNF679, CSNK1E, NEMP2, MAN1A2, ATG4C, TESPA1, ERCC6L2-AS1, NUP188, EML6, SKAP1, LINC00254, CPA6, TADA2A, ARL15,
THEMIS, ZNF571, CDH4, C2orf69, SFMBT1, P3H3, RBM27, GALNT17, KCNN1, GFOD3P, TIMP3, IL1RAPL1, PRPSAP2, TLL1, NOS1, SFMBT2, NRK, LOC400927, KDM7A, RASGRF2, HNF1B, NFKB1, ZNF664-RFLNA, ITGB1BP1, COQ10B,
GALNT10, ADAMTSL1, PTPN22, GRM8, BRMS1L, TTC17, HMBOX1, ZNF616, HS6ST3, GFM2, CHN2, FBXW12, SEMA3E, CYP1B1-AS1, GSTZ1, TEX11, CUX1, PIK3C2G, FRMD6, HFE, PCBP3, AHSA1, LOC100506476, PFN4, HMGN3,
NR5A2, CACNA2D3, MEIS1, CMTM1, MR1, TMEM132E-DT, RASSF8, ADGRD2, WDR59, RUFY4, WNT5B, IL12A, BAG3, CSTPP1, ZNF154, GMPS, ACSBG1, PLEKHG3, PPP1CB, AP2B1, CLUH, SKAP2, RHOU, FYB1, DPYSL5,
MEGF10, DCHS2, AFTPH, CHD1L, TRAM2, MADD, COL23A1, GPC5, ST6GALNAC3, NCAPG, ZNF57, ITGB3BP, EIF2AK2, PALLD, LOC100128714, ANTXRL, OSBP, FBXO17, PLEKHH1, DLEU2, KIAA0586, ENPP2, TOR3A, ADPRM, PRUNE1,
PHF21B, BDNF-AS, FKBP15, TRIM44, LIMCH1, SEPTIN2, AGBL4, ZNF862, USP46, TRPV3, EBF1, TMEM150B, PALD1, ATXN1, RALYL, NDRG4, BCRP2, RNF24, GATA4, EDNRB, BMAL1, UTP18, C1orf52, OMA1, ZNF429,
FFAR4, SPAST, ERC1, SGCG, VPS39, LRGUK, RNF10, STIMATE-MUSTN1, ASB4, CDC34, CRYAB, COL4A3, NUP50, GRID2, YBX1, SNAP23, CAMK1D, FURIN, RNMT, NCOA1, CUBN, DMXL2, BNIPL, PAPSS2, LOC100506368,
OXTR, CDCA7, RHPN2, CHAT, RDH10, ATP8A2, KLF12, ARHGAP40, CRYBG2, ZNF75A, RAP1GAP, MRAS, CUL5, NARS2, KREMEN1, GLCCI1, IGFBPL1, ZNF221, HOXB3, INPP1, LCORL, STUM, ACTA2, PSMG2, LYPD5,
SLC6A3, RBM43, ATM, COG5, TNNI3K, PAN3, CFAP74, TMC2, TEX14, FOXC2, HAUS2, TTLL2, SLC25A48, CSRNP2, SEMA3A, LOC100130987, LSS, KLHDC8B, NAALADL2, AGR2, LOC100506498, FARP2, NFAT5, TGFBR2, ATP2B4,
MOV10L1, CEBPZ, ST8SIA6, MACROH2A2, KLHL2, SPATA6L, BBS12, ZNF767P, LRRC69, ABCF2, GRAMD1B, PPP1R36, LARGE2, RIPK1, UBE2E1, OARD1, RMST, PRR11, FAM20B, CRHBP, IL27RA, TNFRSF11A, SLAIN1, SRPK2, RIN2,
AK3, FBXL17, MGRN1, FLT1, PAX5, GLDN, NADK, IQGAP2, ARRDC4, CBLB, CEP63, STC1, SLC17A7, IER3, SZRD1, ODF1, SHLD1, CADPS2, TANC1, RNF41, LILRB3, FREM3, KLF3, ADAMTS12, COL24A1,
SLF1, DCDC2C, MAPK8IP1, LOC286238, NR4A1, FANCM, ATE1, AUH, ZBTB40, SNAP91
